# positive regulation of low-density lipoprotein particle clearance (GO:1905581)

Organism: Homo sapiens
Source: miEAA, GO Annotations indirect mature

microRNAs (12):
hsa-miR-1-3p, hsa-miR-124-3p, hsa-miR-132-3p, hsa-miR-133a-3p, hsa-miR-155-5p, hsa-miR-206, hsa-miR-218-5p, hsa-miR-34a-5p, hsa-miR-615-3p, hsa-miR-769-3p, hsa-miR-9-5p, hsa-miR-92a-3p
